microRNA set: positive regulation of heat generation
Species: Homo sapiens
Database: miEAA, miRPathDB GO Biological process mature

microRNAs (1):
hsa-miR-143-3p
